Organism: Homo sapiens
Source: Enrichr library COMPARTMENTS Curated 2025
Set type: proteins located in a subcellular compartment
Resource: https://compartments.jensenlab.org/Search

Genes (719):
AAMP, ABCA7, ABCB1, ABCB11, ABCC2, ABCC4, ABCG1, ABCG2, ACE, ACE2, ACKR2, ACKR3, ACKR4, ACVR1B, ACVRL1, ADA, ADAM10, ADAM15, ADAM17, ADAM20, ADAM21, ADAM29, ADAM30, ADAM8, ADAM9,
ADAMTS13, ADGRA3, ADGRF5, ADGRG2, ADGRG6, ADGRV1, ADIPOQ, ADRA2B, ADTRP, AGER, AIMP1, AJAP1, ALPP, AMBP, AMELX, AMOT, ANGPTL3, ANK3, ANKRD44, ANO6, ANOS1, ANTXR1, ANTXR2, ANTXRL, ANXA1,
ANXA2, ANXA4, ANXA9, AOC3, APMAP, APOH, APP, AQP11, AREG, ASGR1, ASGR2, ATP1B2, ATP5F1B, ATP5IF1, ATP6AP2, AXL, AZGP1, B4GALT1, BACE1, BCAM, BGN, BMP10, BMP2, BMPR1A, BSPH1,
BST2, BTN1A1, BTN2A1, BTN2A2, BTN3A1, BTN3A2, BTN3A3, BTNL2, BTNL3, BTNL8, BTNL9, C1QBP, CA4, CALR, CAPN5, CCR1, CCR2, CCR3, CCR5, CCR6, CCR7, CCR8, CCR9, CCRL2, CD109,
CD151, CD163, CD163L1, CD19, CD1B, CD1C, CD1D, CD1E, CD2, CD200, CD200R1, CD200R1L, CD207, CD209, CD22, CD226, CD24, CD244, CD248, CD27, CD274, CD276, CD28, CD302, CD33,
CD34, CD36, CD3D, CD3E, CD4, CD40, CD40LG, CD44, CD46, CD47, CD55, CD58, CD59, CD5L, CD63, CD69, CD74, CD79A, CD79B, CD80, CD84, CD86, CD8A, CD8B, CD8B2,
CDH2, CDH5, CEACAM1, CEACAM19, CEACAM20, CEACAM21, CEACAM4, CEACAM5, CEACAM6, CEACAM7, CEACAM8, CFC1, CFC1B, CFTR, CHADL, CHRNA1, CHRNA4, CHRNB2, CLCN3, CLDND1, CLEC10A, CLEC12B, CLEC14A, CLEC17A, CLEC1B,
CLEC2D, CLEC4A, CLEC4C, CLEC4D, CLEC4E, CLEC4F, CLEC4G, CLEC4M, CLEC5A, CLEC6A, CLEC7A, CLEC9A, CLIC4, CLMP, CLPTM1, CLSTN1, CLSTN2, CLSTN3, CLU, CNOT6, CNTFR, CNTNAP2, COLEC10, COLEC11, CORIN,
CPM, CR1, CRIPTO, CRLF1, CRLF2, CSF1R, CSF2RA, CSF2RB, CSF3R, CSPG4, CST8, CTLA4, CTNND1, CUBN, CUZD1, CX3CL1, CX3CR1, CXCL12, CXCR1, CXCR2, CXCR3, CXCR4, CXCR5, CXCR6, CYP2W1,
DCBLD2, DCC, DCSTAMP, DDI2, DIP2A, DMD, DPP4, DSCAML1, DSG2, DUOX1, DUOX2, EBI3, ECE1, EFNA5, EFNB1, EGFL7, EGFL8, EGFLAM, EGFR, ELANE, ELSPBP1, EMCN, EMP2, ENG, ENO1,
ENOX2, ENPEP, ENPP1, ENPP3, EPHA2, EPHA5, EPOR, EPPIN, EPPIN-WFDC6, EPX, ERMAP, ERP29, ERP44, F2R, F3, FAM110A, FAM234A, FASN, FCER1A, FCER1G, FCER2, FCGR1A, FCGR2A, FCGR2B, FCGR3B,
FCGRT, FCN1, FCN2, FCN3, FCRL1, FCRL3, FCRL4, FCRL5, FCRL6, FCRLA, FCRLB, FGA, FGB, FGF10, FGFR2, FGG, FLT3LG, FOLH1, FOLR2, FOLR3, FURIN, FZD1, FZD10, FZD4, FZD5,
FZD9, GFRA1, GFRA2, GFRA3, GFRA4, GFRAL, GHR, GHRHR, GHSR, GJD3, GLDN, GLMN, GP1BA, GP2, GP6, GPC1, GPC2, GPC3, GPC4, GPC5, GPC6, GPIHBP1, GPR37, GPRC5B, GPRIN1,
GRIA1, GRIA2, GRIN2A, GRIN2B, HAVCR1, HAVCR2, HBEGF, HCST, HFE, HHLA2, HILPDA, HLA-A, HLA-B, HLA-C, HLA-DMA, HLA-DPA1, HLA-DRA, HLA-DRB1, HLA-DRB3, HLA-E, HLA-F, HLA-G, HM13, HMGB1, HNRNPU,
HPN, HSPD1, HTR3B, HYAL2, ICAM1, ICOSLG, IDE, IGF2R, IGSF21, IGSF3, IGSF5, IL11RA, IL12B, IL12RB1, IL12RB2, IL13RA1, IL13RA2, IL15RA, IL18R1, IL18RAP, IL1R1, IL1R2, IL1RAP, IL1RAPL1, IL1RAPL2,
IL21R, IL23R, IL27RA, IL2RB, IL2RG, IL31RA, IL33R, IL36R, IL3RA, IL4R, IL5RA, IL6R, IL6ST, IL7R, IL9R, INSR, IQGAP2, IRAK1, IRAK4, ISLR2, ITGA1, ITGA10, ITGA11, ITGA2, ITGA2B,
ITGA3, ITGA4, ITGA5, ITGA6, ITGA7, ITGA8, ITGA9, ITGAD, ITGAE, ITGAL, ITGAM, ITGAV, ITGAX, ITGB1, ITGB2, ITGB3, ITGB4, ITGB5, ITGB6, ITGB7, ITGB8, ITGBL1, IZUMO1R, JAM2, KCNA5,
KCNE1, KCNE2, KCNH2, KCNH5, KCNN2, KLRB1, KLRC1, KLRC2, KLRC3, KLRC4, KLRD1, KLRK1, KRT4, L1CAM, LAG3, LAYN, LBP, LCT, LDLR, LEPROT, LGALS3, LIFR, LILRA5, LILRB1, LILRB2,
LILRB4, LIPF, LIPG, LMAN2, LMO7, LOC102723996, LOC124905743, LPAR1, LPAR2, LRFN1, LRFN2, LRFN3, LRFN4, LRFN5, LRP2, LRP6, LRRC24, LRRC32, LRRC8A, LTF, LY6D, LY75-CD302, LY9, MBL2, MCAM,
MELTF, MFAP3, MICA, MICB, MILR1, MMP12, MMP16, MOG, MPL, MPZL1, MRGPRX1, MS4A1, MS4A2, MSLN, MSN, MST1R, MUC16, MUC17, MXRA8, MYD88, MYH10, MYH9, NCAM1, NCR2, NDP,
NDUFA2, NECTIN2, NEO1, NGFR, NLGN1, NLGN2, NLGN3, NLGN4X, NLGN4Y, NOD2, NOTCH1, NOTCH2, NOTCH3, NOTCH4, NPTN, NRCAM, NRDC, NRROS, NRXN1, NT5E, OSMR, OTOA, P2RY1, P2RY12, P4HB,
PACC1, PCSK6, PCSK9, PDCD1, PDCD1LG2, PDGFA, PDGFB, PDGFC, PDIA3, PDIA4, PECAM1, PHB1, PHB2, PICALM, PKHD1, PLA2G1B, PLA2R1, PLAT, PLAU, PLAUR, PLET1, PLG, PLVAP, PLXNB2, PLXNB3,
PNKD, PPP1R9B, PRG2, PRLR, PRND, PRNP, PROCR, PROM1, PROM2, PSG11, PSG2, PSG3, PSG4, PSG5, PSG6, PSG7, PSG8, PSG9, PTGFRN, PTPRC, PTPRJ, PTPRK, PTPRT, PVR, PXDN,
RAET1E, RAET1G, RAET1L, RALA, RAMP1, RAMP2, RAMP3, RC3H2, ROBO1, ROBO2, RTBDN, RTN4R, RTN4RL1, RTN4RL2, RTP1, RTP2, S100A9, SCARB1, SCN5A, SCUBE1, SCUBE2, SCUBE3, SDC1, SDC2, SDC3,
SDC4, SELE, SELENOP, SELL, SEMA6C, SEMA6D, SEMA7A, SERPINA5, SERPINF2, SFRP1, SFRP4, SHH, SIGIRR, SIRPA, SIRPB1, SLAMF1, SLAMF6, SLAMF7, SLAMF8, SLAMF9, SLC11A2, SLC1A2, SLC1A4, SLC22A11, SLC26A9,
SLC2A4, SLC38A1, SLC39A6, SLC3A2, SLC46A1, SLC48A1, SLC4A3, SLC4A4, SLC6A1, SLC6A3, SLC7A11, SLC7A5, SLC9A3, SLITRK6, SLTM, SMIM1, SORL1, SORT1, SPARC, SPTB, SRPX2, STAB2, STRC, STX4, SULF1,
SULF2, TARP, TAS2R16, TECTB, TEK, TF, TFPI, TFR2, TFRC, TGFA, TGFB1, TGFBR1, TGFBR2, TGFBR3, THBD, THBS1, THY1, TIGIT, TIRAP, TLR2, TLR4, TLR8, TMEM102, TMEM123, TMEM8B,
TMPRSS11F, TMX3, TNF, TNFRSF10A, TNFRSF10B, TNFRSF10C, TNFRSF10D, TNFRSF11A, TNFRSF13C, TNFRSF14, TNFRSF18, TNFRSF1A, TNFRSF4, TNFSF18, TNFSF4, TPBG, TPO, TREM1, TREML1, TREML2, TREML4, TRPC4, TSHR, TSPEAR, TYRO3,
TYROBP, ULBP1, ULBP2, ULBP3, UMOD, UMODL1, UPK1A, USP14, VAMP4, VAMP5, VASN, VCAM1, VTCN1, VWDE, WIF1, WNT3A, WNT4, XCR1, ZPLD1

Set: CELL SURFACE
